Set: Hypoplastic fingernail
Species: Homo sapiens
Database: Enrichr library DisGeNET
Set type: genes associated with a disease
Resource: https://www.disgenet.org

Genes (17):
TFAP2A, LBR, COL11A2, MSX1, ROR2, IKBKG, PLEC, GJB2, PLAGL1, SHOX, MBTPS2, GJB6, BMPER, PIGN, COL11A1, RPS6KA3, HYMAI
